Organism: Mus musculus
Source: Enrichr library MGI Mammalian Phenotype 2017
Set type: genes associated with a phenotype

Genes (16):
- Agtpbp1 (ATP/GTP binding protein 1)
- Bbs4 (Bardet-Biedl syndrome 4)
- C1qtnf5 (C1q and tumor necrosis factor related protein 5)
- C2ORF71
- Ccdc66 (coiled-coil domain containing 66)
- Crb1 (crumbs family member 1, photoreceptor morphogenesis associated)
- Crx (cone-rod homeobox)
- Lmo7 (LIM domain only 7)
- Mitf (melanogenesis associated transcription factor)
- Prph2 (peripherin 2)
- Rdh13 (retinol dehydrogenase 13 (all-trans and 9-cis))
- Rpgr (retinitis pigmentosa GTPase regulator)
- Rs1 (retinoschisis (X-linked, juvenile) 1 (human))
- Ttc8 (tetratricopeptide repeat domain 8)
- Tulp1 (TUB like protein 1)
- Uchl3 (ubiquitin carboxyl-terminal esterase L3 (ubiquitin thiolesterase))

Gene list: MP:0003730 abnormal photoreceptor inner segment morphology
